Gene list: duplication
Species: Homo sapiens
Database: Harmonizome dataset GeneRIF Biological Term Annotations
Description: A genetic modification in which part of the genome is duplicated (Experimental Factor Ontology, EFO_0004015)
Set type: biological term
Association: gene-biological term associations from literature-supported statements describing functions of genes
Measurement: association by literature curation

Genes (293):
ABCA17P, ABCC6, ACAD9, ADAMDEC1, AFDN, AKAP9, AKT3, ALDH1A1, ALDH1A2, ALDH1A3, ALDH5A1, APC, APP, ARX, ASXL1, ATM, ATP2A2, ATP7A, ATRX, AURKA, AXIN1, BGLAP, BHLHA9, BIRC5, BMP2,
BMPR1A, BMS1, BRAF, BRCA1, BRCA2, BTK, CACNA2D3, CBS, CCL3L1, CCL4L1, CCP110, CCR8, CD276, CDC14B, CDKN1A, CDKN1B, CDKN2A, CEBPE, CEP152, CEP192, CEP55, CEP63, CEP76, CES1, CETN2,
CFHR4, CFHR5, CFTR, CHIT1, CHL1, CHM, CHRFAM7A, CHRNA7, CHST3, COL4A5, CPAP, CREBBP, CYBB, CYP21A1P, CYP21A2, CYP2A6, CYP2D6, CYP7B1, DAPK2, DHRS2, DHRS4, DMD, DRD4, EGLN2, EIF2AK3,
ELL, ENG, ENPP2, EPHA5, ESPL1, ETNK1, EXT1, F8, FABP12, FAM20A, FANCA, FBLN5, FBP1, FBXW4, FBXW5, FERMT1, FGA, FGF3, FGF4, FGFR3, FLCN, FLT3, FMR1, FOXC1, FOXC2,
FOXL2, FOXM1, FTL, GABRB3, GATA4, GDF9, GJB1, GLA, GLUD2, GNB3, GOLIM4, GPR101, GRIN2B, GTF2I, HBA2, HBB, HIF1A, HIRA, HLA-A, HNF1B, HOXC13, HOXD13, HSPA9, ID1, IDH1,
IDH2, IGF2, IHH, IL2RA, ILK, IMPACT, ITGA4, ITGB1, ITLN1, ITLN2, IVD, KCNH2, KCNQ2, KIAA1549, KIF14, KIR2DL4, KIR3DL1, KIT, KMT2A, KRAS, KRT9, LDLR, LETM1, LIPH, LMBR1,
LMNB1, LPL, MAGT1, MAP2K4, MBD5, MBP, MCPH1, MDC1, MECOM, MECP2, MED12, MID1, MIR155, MIR99A, MLH1, MLLT3, MLLT6, MPZ, MSH2, MSH6, MST1, MUC3A, MUC3B, MYB, MYC,
MYH9, MYO15A, MYT1L, NAIP, NDE1, NDNF, NDRG1, NEDD1, NEK2, NFKB2, NME1, NME2, NOTCH1, NOTCH3, NPHP1, NPHS1, NPM1, OCA2, OCRL, OTX2, PAFAH1B1, PAH, PARK7, PARVA, PARVB,
PARVG, PAX6, PCDH11X, PCDH11Y, PCDH15, PCNT, PHOX2B, PIM1, PITX2, PITX3, PKD1, PKD2, PLAU, PLK1, PLK2, PLK4, PLP1, PML, PMP22, PQBP1, PRDM7, PRDM9, PRKN, PRNP, PROS1,
PRSS1, PTK2B, PXDN, RAN, REG3G, RPS6KA3, RUNX1, RUNX2, SASS6, SCA20, SCN2A, SCN3A, SEPTIN9, SHH, SHMT2, SHOX, SIX1, SIX6, SLC26A4, SLC3A1, SLC4A1, SLC5A8, SLC6A8, SLIT3, SMARCB1,
SMC1A, SMN1, SNCA, SOX3, SOX5, SOX9, SPAST, SPICE1, SPINK7, SPP1, SS18, SS18L1, STAG2, STAT5A, STIL, STK11, STK38, SURF1, SUV39H2, TACC3, TBK1, TBX2, TBX5, TERF1, TNFRSF11A,
TNFRSF25, TNXA, TNXB, TP53, TP73, TRPC2, TTK, TYMP, UBE3A, USP33, VHL, WNT5A, XIAP, XIST, XPO1, YWHAE, ZEB1, ZNF469
